ERCC6L (Homo sapiens): relations recorded in curated interaction databases

ERCC6L interacts with AARSD1 (IntAct/BioGRID) [PMID 28514442, 33961781]; ACACA (BioGRID) [PMID 22939629]; ALOX5 (IntAct/BioGRID) [PMID 28514442, 33961781]; AMOT (BioGRID) [PMID 34079125]; ATG16L1 (BioGRID) [PMID 37689310]; BARD1 (BioGRID) [PMID 22990118]; BLM (IntAct) [PMID 20360068]; BRD2 (BioGRID) [PMID 35271311]; C14orf119 (BioGRID) [PMID 33961781]; CAPN2 (BioGRID) [PMID 33961781]; CCNF (BioGRID) [PMID 36114006]; CCT8L2 (BioGRID) [PMID 33961781]; CDC5L (IntAct/BioGRID) [PMID 20467437]; CDK1 (BioGRID) [PMID 17218258]; CFAP184 (BioGRID) [PMID 33961781]; CFTR (IntAct) [PMID 36012204]; CHEK1 (IntAct/BioGRID) [PMID 28514442, 33961781]; CLPB (BioGRID) [PMID 26186194]; DUSP16 (BioGRID) [PMID 33961781]; EEF1AKMT3 (BioGRID) [PMID 33961781]; EGLN3 (BioGRID) [PMID 26972000]; EIF4B (IntAct/BioGRID) [PMID 26496610]; FAS (BioGRID) [PMID 34917906]; FBXW11 (BioGRID) [PMID 25515538]; FCHO1 (BioGRID) [PMID 33961781].
ERCC6L interacts with FEM1A (BioGRID) [PMID 33961781]; GOLGA1 (BioGRID) [PMID 34079125]; H2BC9 (IntAct/BioGRID) [PMID 30021884]; HNRNPCL2 (BioGRID) [PMID 33961781]; HSCB (IntAct/BioGRID) [PMID 28380382]; HSPA1A (BioGRID) [PMID 33961781]; HSPA1B (BioGRID) [PMID 33961781]; HSPA2 (BioGRID) [PMID 33961781]; HSPA7 (BioGRID) [PMID 33961781]; HTT (IntAct/BioGRID) [PMID 23275563, 32814053]; LDHA (IntAct/BioGRID) [PMID 26496610]; LMBR1L (BioGRID) [PMID 31073040]; LMO4 (IntAct/BioGRID) [PMID 25416956]; MIDN (IntAct/BioGRID) [PMID 28514442, 33961781]; MINK1 (BioGRID) [PMID 35271311]; MLF1 (IntAct/BioGRID) [PMID 26186194, 28514442, 33961781]; NAA40 (BioGRID) [PMID 33916271]; NAGK (IntAct/BioGRID) [PMID 28514442]; NEDD9 (IntAct) [PMID 20360068]; NR3C1 (BioGRID) [PMID 31182584]; NRAS (BioGRID) [PMID 30639242]; NTRK1 (BioGRID) [PMID 25921289]; PASK (BioGRID) [PMID 35271311]; PLEKHA4 (BioGRID) [PMID 31091453]; PLK1 (IntAct/BioGRID) [PMID 17218258, 19596235, 20360068, 25659891, 26291670, 26496610 and 3 more].
ERCC6L interacts with PML (BioGRID) [PMID 34795231]; PRKN (BioGRID) [PMID 35256949]; PRNP (BioGRID) [PMID 36543142]; PTGES3L-AARSD1 (IntAct/BioGRID) [PMID 28514442, 33961781]; QKI (BioGRID) [PMID 33961781]; RB1CC1 (IntAct/BioGRID) [PMID 17353931]; RDX (BioGRID) [PMID 33961781]; RMI1 (IntAct) [PMID 20360068]; RPA3 (IntAct/BioGRID) [PMID 17353931]; SFN (IntAct/BioGRID) [PMID 36931259]; SIX1 (IntAct/BioGRID) [PMID 28514442, 33961781]; SIX2 (IntAct/BioGRID) [PMID 28514442, 33961781]; SMAD4 (BioGRID) [PMID 31932471]; SNX27 (BioGRID) [PMID 34315543]; SPDYE4 (IntAct) [PMID 35016035]; STIP1 (BioGRID) [PMID 33239621]; TFDP3 (IntAct/BioGRID) [PMID 26186194, 28514442, 33961781]; TIMM8A (BioGRID) [PMID 33961781]; TIPARP (BioGRID) [PMID 35439318]; TOP3A (IntAct) [PMID 20360068]; TRIM67 (BioGRID) [PMID 36215168]; UBXN6 (BioGRID) [PMID 33961781]; VIRMA (BioGRID) [PMID 29507755]; WDFY2 (IntAct/BioGRID) [PMID 26186194, 28514442, 33961781]; WFS1 (IntAct) [PMID 32814053].
ERCC6L interacts with XPO1 (BioGRID) [PMID 26673895]; YWHAG (IntAct/BioGRID) [PMID 36931259]; YWHAH (IntAct/BioGRID) [PMID 36931259]; ZDHHC17 (IntAct/BioGRID) [PMID 24705354].